IGFBP6 (Homo sapiens): relations recorded in MSigDB transcription factor motif sets

IGFBP6 has its expression controlled by FOXF2; FOXO4; JUN; LEF1; MAZ; MYOD1; NF1; PAX4; POU3F1; PTF1A; REPIN1; TCF3; TEAD1; TFCP2; UBP1; ZEB1.